Kinase: MAPK11 (mitogen-activated protein kinase 11)
Species: Homo sapiens
Database: KEA3, PhosphoSitePlus 2021 library
Content: substrates from PhosphoSitePlus

Substrates (19):
- ATF2 (activating transcription factor 2)
- ATF7 (activating transcription factor 7)
- CCND3 (cyclin D3)
- CDC25B (cell division cycle 25B)
- E2F1 (E2F transcription factor 1)
- EEF2K (eukaryotic elongation factor 2 kinase)
- EGFR (epidermal growth factor receptor)
- EP300 (EP300 lysine acetyltransferase)
- EWSR1 (EWS RNA binding protein 1)
- GYS1 (glycogen synthase 1)
- HNF4A (hepatocyte nuclear factor 4 alpha)
- HSF1 (heat shock transcription factor 1)
- MAPK11 (mitogen-activated protein kinase 11)
- MAPKAPK5 (MAPK activated protein kinase 5)
- NR3C1 (nuclear receptor subfamily 3 group C member 1)
- PRKCE (protein kinase C epsilon)
- RPTOR (regulatory associated protein of MTOR complex 1)
- SOD2 (superoxide dismutase 2)
- SREBF1 (sterol regulatory element binding transcription factor 1)
